Organism: Homo sapiens
Source: Harmonizome dataset DisGeNET Gene-Disease Associations
Set type: disease
Association: gene-disease associations curated from genetic association studies
Measurement: genetic association by data aggregation from genome-wide association and other genetic association studies

Genes (24):
- ALB (albumin)
- CAD (carbamoyl-phosphate synthetase 2, aspartate transcarbamylase, and dihydroorotase)
- IL2 (interleukin 2)
- IL4 (interleukin 4)
- CD40 (CD40 molecule)
- CD40LG (CD40 ligand)
- IL17A (interleukin 17A)
- SULT1E1 (sulfotransferase family 1E member 1)
- ACCS (1-aminocyclopropane-1-carboxylate synthase homolog (inactive))
- LDLR (low density lipoprotein receptor)
- ENHO (energy homeostasis associated)
- NOS3 (nitric oxide synthase 3)
- EDN1 (endothelin 1)
- SRGN (serglycin)
- CRP (C-reactive protein)
- IL6 (interleukin 6)
- TLR6 (toll like receptor 6)
- PLA2G15 (phospholipase A2 group XV)
- THBD (thrombomodulin)
- ACE (angiotensin I converting enzyme)
- SOS1 (SOS Ras/Rac guanine nucleotide exchange factor 1)
- KCNH1 (potassium voltage-gated channel subfamily H member 1)
- REN (renin)
- ACSS2 (acyl-CoA synthetase short chain family member 2)

Gene list: Coronary Artery Ectasia
disease cluster belonging to disease group cardiovascular (Genetic Association Database)
Link: https://www.disgenet.org/browser/0/1/0/C0878552
